Organism: Homo sapiens
Source: miEAA, miRBase Seed family mature

microRNAs (1):
hsa-miR-4755-3p

microRNA set: GCCAGGC
